Relations of Homo sapiens PRKCZ in curated interaction databases, through Pathway Commons

PRKCZ interacts with ABL1 (BioGRID) [PMID 16631755]; ACAT1 (IntAct/BioGRID) [PMID 32707033]; ACLY (IntAct/BioGRID) [PMID 32707033]; ACTN4 (IntAct/BioGRID) [PMID 32707033]; ACTR3 (IntAct/BioGRID) [PMID 32707033]; ADAP1 (BioGRID/HPRD) [PMID 12893243]; ADCY5 (HPRD) [PMID 8206971]; ADH1C (IntAct/BioGRID) [PMID 31980649]; AFAP1 (HPRD) [PMID 12134071]; AGER (IntAct) [PMID 21829704]; AHCY (IntAct/BioGRID) [PMID 32707033]; AHSA1 (IntAct/BioGRID) [PMID 32707033]; AHSG (IntAct/BioGRID) [PMID 32707033]; AIFM1 (IntAct/BioGRID) [PMID 31980649]; AJUBA (BioGRID) [PMID 15870274]; AKT1 (IntAct/BioGRID/HPRD) [PMID 10085094, 18353613, 18650932]; AKT2 (BioGRID) [PMID 18353613]; AKT3 (IntAct/BioGRID/HPRD) [PMID 12162751, 25241761]; ALDH18A1 (IntAct/BioGRID) [PMID 32707033]; ANXA2 (BioGRID) [PMID 29491746]; AP2A2 (IntAct/BioGRID) [PMID 31980649]; AP2M1 (IntAct/BioGRID) [PMID 31980649]; AP3S1 (IntAct/BioGRID) [PMID 31980649]; API5 (BioGRID) [PMID 27684187]; APPL1 (BioGRID) [PMID 26583432].
PRKCZ interacts with ARHGDIA (IntAct/BioGRID) [PMID 32707033]; ARMC8 (BioGRID) [PMID 33961781]; ASPH (IntAct/BioGRID) [PMID 31980649]; ATP1A1 (IntAct/BioGRID) [PMID 32707033]; ATP1B3 (IntAct/BioGRID) [PMID 32707033]; BAG2 (IntAct/BioGRID) [PMID 29491746, 31980649]; BASP1 (IntAct/BioGRID) [PMID 32707033]; BCL10 (IntAct) [PMID 25011391]; BEGAIN (BioGRID) [PMID 33961781]; BLVRA (BioGRID) [PMID 17639074]; BRSK1 (IntAct/BioGRID) [PMID 32707033]; BSG (IntAct/BioGRID) [PMID 32707033]; BTK (HPRD) [PMID 11788586]; C1QBP (IntAct/BioGRID/HPRD) [PMID 10831594, 23402259, 25852190, 29491746, 31980649]; CAD (IntAct/BioGRID) [PMID 31980649]; CALR (IntAct/BioGRID) [PMID 32707033]; CALU (IntAct/BioGRID) [PMID 31980649, 32707033]; CAMSAP3 (IntAct/BioGRID) [PMID 31980649]; CAND1 (IntAct/BioGRID) [PMID 32707033]; CANX (IntAct/BioGRID) [PMID 32707033]; CAP1 (IntAct/BioGRID) [PMID 32707033]; CASP3 (HPRD) [PMID 11016947]; CASP6 (HPRD) [PMID 11016947]; CASP7 (HPRD) [PMID 11016947]; CASP8 (HPRD) [PMID 11016947].
PRKCZ interacts with CASP9 (HPRD) [PMID 16287866]; CAVIN1 (BioGRID) [PMID 29491746]; CAVIN2 (BioGRID) [PMID 29491746]; CCDC115 (IntAct/BioGRID) [PMID 21900206]; CCT2 (BioGRID) [PMID 29491746]; CCT5 (BioGRID) [PMID 29491746]; CCT6A (BioGRID) [PMID 29491746]; CD44 (IntAct/BioGRID) [PMID 22610405, 31980649]; CDC37 (IntAct/BioGRID) [PMID 29491746, 31980649]; CDC42 (IntAct/HPRD) [PMID 10733591, 14676191, 26496610]; CDC42BPB (IntAct/BioGRID) [PMID 28514442, 33961781]; CDK1 (IntAct/BioGRID) [PMID 32707033]; CEBPZ (HPRD) [PMID 10636891]; CFL1 (BioGRID) [PMID 23402259, 29491746]; CHAT (HPRD) [PMID 15381704]; CHCHD2 (BioGRID) [PMID 29491746]; CHMP4B (BioGRID) [PMID 35831314]; CKAP4 (BioGRID) [PMID 25852190]; CLTC (BioGRID) [PMID 29491746]; COPB1 (BioGRID) [PMID 29491746]; COX4I1 (IntAct/BioGRID) [PMID 32707033]; CPSF6 (IntAct/BioGRID) [PMID 32707033]; CPT1A (IntAct/BioGRID) [PMID 31980649]; CS (IntAct/BioGRID) [PMID 32707033]; CSE1L (IntAct/BioGRID) [PMID 32707033].
PRKCZ interacts with CSNK2A1 (IntAct/BioGRID) [PMID 31980649]; CSNK2A3 (IntAct/BioGRID) [PMID 31980649]; CSNK2B (IntAct/BioGRID/HPRD) [PMID 10764587, 29491746, 31980649]; CYB5R3 (IntAct/BioGRID) [PMID 32707033]; CYCS (IntAct/BioGRID) [PMID 32707033]; DAPK3 (BioGRID/HPRD) [PMID 12242277]; DCAF1 (IntAct/BioGRID) [PMID 31980649]; DCAF5 (BIND) [PMID 12223477]; DDA1 (IntAct/BioGRID) [PMID 31980649]; DDB1 (IntAct/BioGRID) [PMID 31980649]; DDOST (IntAct/BioGRID) [PMID 32707033]; DDR1 (BioGRID) [PMID 35831314]; DDX3X (BioGRID) [PMID 29491746]; DENND5A (IntAct/BioGRID) [PMID 21900206]; DNAJA1 (IntAct/BioGRID) [PMID 31980649]; DNAJA2 (IntAct/BioGRID) [PMID 31980649]; DNAJC13 (BioGRID) [PMID 29491746]; DYNLL1 (IntAct/BioGRID) [PMID 25852190]; ECHS1 (IntAct/BioGRID) [PMID 32707033]; ECT2 (BioGRID/HPRD) [PMID 15254234]; EDN3 (BIND) [PMID 10383403]; EEF1A1 (BioGRID) [PMID 29491746]; EEF1B2 (BioGRID) [PMID 29491746]; EEF1D (BioGRID) [PMID 29491746]; EEF1G (BioGRID) [PMID 29491746].
PRKCZ interacts with EEF2 (IntAct/BioGRID) [PMID 32707033]; EGFR (IntAct/BioGRID) [PMID 24658140, 25402006, 31980649]; EIF3B (BioGRID) [PMID 29491746]; EIF3E (BioGRID) [PMID 29491746]; EIF3H (BioGRID) [PMID 29491746]; EIF3L (BioGRID) [PMID 29491746]; EIF4A1 (BioGRID) [PMID 29491746]; EIF5A (IntAct/BioGRID) [PMID 29491746, 32707033]; EMG1 (HPRD) [PMID 8940095]; EPB41L4B (IntAct/BioGRID) [PMID 31980649]; ESR1 (BioGRID) [PMID 18313384]; EZR (IntAct/BioGRID) [PMID 32707033]; F11R (IntAct/BioGRID/HPRD) [PMID 17057644, 25241761]; F2RL2 (HPRD) [PMID 17057644]; FADD (BioGRID/HPRD) [PMID 11739185]; FARP2 (IntAct/BioGRID) [PMID 31980649]; FASN (IntAct/BioGRID) [PMID 32707033]; FAT1 (IntAct/BioGRID) [PMID 31980649]; FBL (IntAct/BioGRID) [PMID 31980649]; FEZ1 (BioGRID/HPRD) [PMID 9971736]; FEZ2 (BioGRID/HPRD) [PMID 14697253]; FKBP3 (IntAct/BioGRID) [PMID 32707033]; FKBP4 (IntAct/BioGRID) [PMID 32707033]; FLNA (BioGRID) [PMID 29491746]; FLNC (BioGRID) [PMID 29491746].
PRKCZ interacts with FRS2 (HPRD) [PMID 10383403]; FYN (HPRD) [PMID 8621384]; GABARAP (IntAct/BioGRID) [PMID 20562859, 31857374]; GANAB (IntAct/BioGRID) [PMID 32707033]; GAPDH (BioGRID) [PMID 29491746]; GART (IntAct/BioGRID) [PMID 32707033]; GATD3 (IntAct) [PMID 32707033]; GDI2 (IntAct/BioGRID) [PMID 32707033]; GID8 (BioGRID) [PMID 29491746]; GLG1 (IntAct/BioGRID) [PMID 31980649]; GLO1 (IntAct/BioGRID) [PMID 32707033]; GNB2 (IntAct/BioGRID) [PMID 32707033]; GOT2 (IntAct/BioGRID) [PMID 32707033]; GPI (IntAct/BioGRID) [PMID 32707033]; GRB14 (BioGRID/HPRD) [PMID 12242277]; GRM5 (IntAct/BioGRID/HPRD) [PMID 15894802, 25241761]; GRWD1 (BioGRID) [PMID 29491746]; GSK3A (HPRD) [PMID 11481324]; GSK3B (IntAct/BioGRID/HPRD) [PMID 11481324, 25241761]; GSN (BioGRID) [PMID 29491746]; GTF3C5 (IntAct/BioGRID) [PMID 31980649]; H1-1 (BioGRID) [PMID 12056906]; H1-5 (BioGRID) [PMID 8663071]; HABP4 (HPRD) [PMID 14699138]; HADHA (IntAct/BioGRID) [PMID 31980649, 32707033].
PRKCZ interacts with HADHB (IntAct/BioGRID) [PMID 31980649, 32707033]; HDAC6 (BioGRID) [PMID 25860570]; HINT1 (IntAct/BioGRID) [PMID 32707033]; HMGB1 (IntAct/BioGRID) [PMID 32707033]; HMGB2 (IntAct/BioGRID) [PMID 32707033]; HNRNPA1 (BIND) [PMID 10383403]; HNRNPL (BioGRID) [PMID 28611215]; HPRT1 (IntAct/BioGRID) [PMID 32707033]; HRAS (HPRD) [PMID 15721486]; HSP90AA1 (IntAct/BioGRID) [PMID 20936779, 22939624, 29491746]; HSP90AB1 (IntAct/BioGRID) [PMID 22939624, 29491746]; HSP90B1 (IntAct/BioGRID) [PMID 32707033]; HSPA1A (BioGRID) [PMID 31980649]; HSPA1B (BioGRID) [PMID 31980649]; HSPA5 (BioGRID) [PMID 29491746]; HSPA6 (IntAct/BioGRID) [PMID 31980649]; HSPA7 (IntAct/BioGRID) [PMID 31980649]; HSPA8 (IntAct/BioGRID) [PMID 31980649]; HSPA9 (BioGRID) [PMID 29491746]; HSPB1 (IntAct/BioGRID) [PMID 29491746, 31980649]; HSPE1 (IntAct/BioGRID) [PMID 32707033]; HUWE1 (IntAct/BioGRID) [PMID 31980649]; IKBKB (HPRD) [PMID 10195894]; IL4R (HPRD) [PMID 15526032]; IMMT (BioGRID) [PMID 29491746].
PRKCZ interacts with INPP5B (BioGRID) [PMID 35831314]; IPO5 (IntAct/BioGRID) [PMID 31980649, 32707033]; IRAK1 (BioGRID/HPRD) [PMID 11937546]; IRS1 (HPRD) [PMID 11063744]; IRS4 (HPRD) [PMID 12774026]; ITSN2 (IntAct/BioGRID) [PMID 31980649]; JAK1 (BioGRID/HPRD) [PMID 15526032, 16322752, 29491746]; KBTBD7 (BioGRID) [PMID 33961781]; KCNAB2 (HPRD) [PMID 10477520]; KCTD17 (BioGRID) [PMID 29491746]; KCTD2 (BioGRID) [PMID 29491746]; KCTD5 (BioGRID) [PMID 29491746]; KEAP1 (IntAct/BioGRID) [PMID 29491746, 31980649]; KHSRP (IntAct/BioGRID) [PMID 32707033]; KIF11 (BioGRID) [PMID 29491746]; KIF5B (IntAct/BioGRID) [PMID 32707033]; KRT10 (BioGRID/HPRD) [PMID 11585925]; LGALS1 (BioGRID) [PMID 29491746]; LLGL1 (IntAct/BioGRID) [PMID 24366813, 25852190, 28514442, 29491746, 31980649, 32707033 and 1 more]; LLGL2 (IntAct/BioGRID) [PMID 24366813, 25852190, 28514442, 29491746, 31980649, 32707033 and 1 more]; LRPPRC (IntAct/BioGRID) [PMID 32707033]; LRRK2 (BioGRID) [PMID 20949042]; MAP1B (BioGRID) [PMID 29491746]; MAP1LC3B (BioGRID) [PMID 31857374]; MAP2K1 (HPRD) [PMID 11535599].
PRKCZ interacts with MAP2K4 (IntAct/BioGRID) [PMID 32707033]; MAP2K5 (BioGRID/HPRD) [PMID 11158308]; MAPK1 (HPRD) [PMID 15721486]; MAPK15 (IntAct/BioGRID) [PMID 32707033]; MAPK3 (HPRD) [PMID 15721486]; MAPK7 (BioGRID) [PMID 11158308, 20538799]; MAPT (BioGRID) [PMID 11104762]; MARCKS (IntAct/BioGRID) [PMID 7588787, 32707033]; MARCKSL1 (IntAct/BioGRID) [PMID 32707033]; MBP (BIND/BioGRID/HPRD) [PMID 10383403, 17639074, 21315177]; MDH1 (IntAct/BioGRID) [PMID 32707033]; MDH2 (IntAct/BioGRID) [PMID 32707033]; MLKL (IntAct/BioGRID) [PMID 32707033]; MRPL1 (BioGRID) [PMID 29491746]; MRPL12 (IntAct/BioGRID) [PMID 29491746, 31980649]; MRPL18 (BioGRID) [PMID 29491746]; MRPL19 (BioGRID) [PMID 29491746]; MRPL37 (BioGRID) [PMID 29491746]; MRPL38 (BioGRID) [PMID 29491746]; MRPL39 (BioGRID) [PMID 29491746]; MRPL45 (BioGRID) [PMID 29491746]; MRPL46 (BioGRID) [PMID 29491746]; MRPL48 (BioGRID) [PMID 29491746]; MRPL49 (BioGRID) [PMID 29491746]; MRPL50 (BioGRID) [PMID 29491746].
PRKCZ interacts with MRPL52 (BioGRID) [PMID 29491746]; MRPL53 (IntAct/BioGRID) [PMID 29491746, 31980649]; MRPL54 (BioGRID) [PMID 29491746]; MRPL55 (BioGRID) [PMID 29491746]; MRPS2 (IntAct/BioGRID) [PMID 31980649]; MSH2 (BioGRID/HPRD) [PMID 15808853, 35831314]; MSH6 (BioGRID/HPRD) [PMID 15808853, 35831314]; MTHFD1 (IntAct/BioGRID) [PMID 32707033]; MYCBP (BioGRID) [PMID 29491746]; NAP1L1 (IntAct/BioGRID) [PMID 29491746, 31980649]; NAP1L4 (IntAct/BioGRID) [PMID 31980649]; NASP (IntAct/BioGRID) [PMID 32707033]; NCF1 (IntAct/BioGRID/HPRD) [PMID 11145703, 12056906, 27040869]; NCL (BioGRID/HPRD) [PMID 9388266]; NCOA3 (BioGRID) [PMID 18313384]; NEDD8 (IntAct/BioGRID) [PMID 31980649]; NFATC2 (BioGRID/HPRD) [PMID 12021260]; NFKBIA (IntAct) [PMID 21131967]; NIPSNAP1 (IntAct/BioGRID) [PMID 29491746, 31980649]; NIPSNAP2 (IntAct/BioGRID) [PMID 28514442, 31980649, 32707033, 33961781]; NMT2 (IntAct/BioGRID) [PMID 21900206]; NOC2L (IntAct/BioGRID) [PMID 31980649]; NPM1 (IntAct/BioGRID) [PMID 23402259, 29491746, 31980649]; NPM3 (IntAct/BioGRID) [PMID 29491746, 31980649]; NSRP1 (BioGRID) [PMID 29491746].
PRKCZ interacts with NUMB (IntAct/BioGRID/HPRD) [PMID 17203073]; OAT (IntAct/BioGRID) [PMID 32707033]; OLA1 (IntAct/BioGRID) [PMID 32707033]; P2RY6 (BIND) [PMID 10383403]; P4HB (IntAct/BioGRID) [PMID 32707033]; PA2G4 (IntAct/BioGRID) [PMID 32707033]; PAICS (IntAct/BioGRID) [PMID 32707033]; PAK1 (IntAct) [PMID 23175184]; PARD3 (IntAct/BioGRID) [PMID 12459187, 31980649]; PARD6A (IntAct/BioGRID/HPRD) [PMID 11260256, 12813044, 14676191, 15254234, 16189514, 17057644 and 5 more]; PARD6B (IntAct/BioGRID/HPRD) [PMID 11260256, 12887891, 14676191, 25852190, 26186194, 27107012 and 6 more]; PARD6G (IntAct/BioGRID) [PMID 11260256, 14676191, 17057644, 25852190, 28514442, 31980649 and 2 more]; PARK7 (IntAct/BioGRID) [PMID 32707033]; PAWR (BIND/BioGRID/HPRD) [PMID 8797824, 11755531]; PCNA (IntAct/BioGRID) [PMID 32707033]; PDCD5 (IntAct/BioGRID) [PMID 32707033]; PDIA3 (IntAct/BioGRID) [PMID 32707033]; PDIA4 (IntAct/BioGRID) [PMID 32707033]; PDIA6 (IntAct/BioGRID) [PMID 32707033]; PDPK1 (BIND/BioGRID/HPRD) [PMID 9748166, 10357815, 10764742, 11781095, 12223477]; PDRG1 (HPRD) [PMID 14676191]; PEBP1 (IntAct/BioGRID/HPRD) [PMID 14654844, 32707033]; PFKP (IntAct/BioGRID) [PMID 32707033]; PFN1 (IntAct/BioGRID) [PMID 32707033]; PGD (IntAct/BioGRID) [PMID 32707033].
PRKCZ interacts with PGK1 (IntAct/BioGRID) [PMID 32707033]; PGRMC1 (IntAct/BioGRID) [PMID 32707033]; PIAS4 (BioGRID) [PMID 21624955, 27162139]; PIH1D1 (HPRD) [PMID 14676191]; PKD1 (IntAct) [PMID 31980649]; PKHD1 (BioGRID) [PMID 12459187, 31980649]; PLEKHA4 (BioGRID) [PMID 31091453]; POLD1 (IntAct/BioGRID) [PMID 31980649]; POLRMT (IntAct/BioGRID) [PMID 31980649]; PPA1 (IntAct/BioGRID) [PMID 32707033]; PPFIBP1 (IntAct/BioGRID) [PMID 31980649]; PPIA (BioGRID) [PMID 29491746]; PPIF (IntAct/BioGRID) [PMID 32707033]; PPIL4 (BioGRID) [PMID 29491746]; PPP1CC (BioGRID) [PMID 29491746]; PPP1R14A (BioGRID/HPRD) [PMID 15003508]; PPP2CA (BioGRID) [PMID 29491746]; PPP3CA (HPRD) [PMID 12021260]; PRDX1 (BioGRID) [PMID 29491746]; PRDX3 (IntAct/BioGRID) [PMID 32707033]; PRDX4 (IntAct/BioGRID) [PMID 29491746, 32707033]; PRDX6 (IntAct/BioGRID) [PMID 32707033]; PRG2 (HPRD) [PMID 11222751]; PRKACA (IntAct) [PMID 31980649]; PRKACB (IntAct/BioGRID) [PMID 31980649].
PRKCZ interacts with PRKAR1A (IntAct/BioGRID) [PMID 31980649]; PRKCA (BioGRID/HPRD) [PMID 12162751, 31980649]; PRKCD (HPRD) [PMID 11381116]; PRKCI (IntAct/BioGRID/HPRD) [PMID 14676191, 24375676, 25852190, 28514442, 29491746, 31980649 and 2 more]; PRKCQ (IntAct) [PMID 17588663]; PRKCSH (BIND/IntAct/BioGRID) [PMID 15707389, 32707033]; PRKD1 (BioGRID) [PMID 31980649]; PRKN (BioGRID) [PMID 35256949]; PRPSAP2 (BioGRID) [PMID 29491746]; PSEN1 (HPRD) [PMID 14576165]; PSMC4 (BioGRID) [PMID 29491746]; PSMC5 (BioGRID) [PMID 29491746]; PSMD1 (BioGRID) [PMID 29491746]; PSME3 (IntAct/BioGRID) [PMID 31980649, 32707033]; PTGES3 (IntAct/BioGRID) [PMID 32707033]; PTPN14 (BioGRID) [PMID 29491746]; RACK1 (IntAct/BioGRID) [PMID 32707033]; RAF1 (BioGRID/HPRD) [PMID 10620507]; RALGDS (IntAct) [PMID 23175184]; RARA (BioGRID) [PMID 23402259, 29491746, 31980649]; RCN2 (IntAct/BioGRID) [PMID 31980649]; RELA (IntAct/BioGRID/HPRD) [PMID 11684013, 12881425, 21131967]; RELN (BioGRID) [PMID 29491746]; RHOA (IntAct/BioGRID/HPRD) [PMID 15210811, 32707033]; RICTOR (IntAct) [PMID 20978191, 24375676].
PRKCZ interacts with RIPK1 (BioGRID) [PMID 32354117]; RNF146 (BioGRID) [PMID 27521426]; RNH1 (BioGRID) [PMID 29491746]; RPA2 (BioGRID) [PMID 35831314]; RPAP3 (HPRD) [PMID 14676191]; RPLP1 (BioGRID) [PMID 29491746]; RPN2 (IntAct/BioGRID) [PMID 32707033]; RPS12 (BioGRID) [PMID 29491746]; RPS6KB1 (BioGRID) [PMID 16931574]; RPUSD4 (IntAct/BioGRID) [PMID 31980649]; SDHA (IntAct/BioGRID) [PMID 32707033]; SEC61B (IntAct/BioGRID) [PMID 32707033]; SHMT2 (IntAct/BioGRID) [PMID 32707033]; SLC16A1 (IntAct/BioGRID) [PMID 32707033]; SLC1A5 (IntAct/BioGRID) [PMID 32707033]; SLC25A1 (IntAct/BioGRID) [PMID 32707033]; SLC25A3 (IntAct/BioGRID) [PMID 29491746, 31980649]; SLC25A4 (IntAct/BioGRID) [PMID 31980649]; SLC25A5 (IntAct/BioGRID) [PMID 29491746, 31980649]; SLC25A6 (IntAct/BioGRID) [PMID 31980649]; SLC35G1 (IntAct/BioGRID) [PMID 31980649]; SLC39A1 (HPRD) [PMID 10477520]; SLC39A2 (HPRD) [PMID 10477520]; SLFN11 (BioGRID) [PMID 33536335]; SND1 (IntAct/BioGRID) [PMID 32707033].
PRKCZ interacts with SNRPD1 (BioGRID) [PMID 29491746]; SNRPD2 (BioGRID) [PMID 29491746]; SOD1 (IntAct/BioGRID) [PMID 32707033]; SP1 (BioGRID) [PMID 16943418, 18258854]; SQSTM1 (BIND/IntAct/BioGRID/HPRD) [PMID 9566925, 10747026, 11755531, 12813044, 12887891, 15143057 and 14 more]; SRC (IntAct/BioGRID/HPRD) [PMID 10527887, 32707033]; STAT3 (BIND) [PMID 10446219]; STAT6 (HPRD) [PMID 15526032]; STK24 (IntAct/BioGRID) [PMID 32707033]; STK38 (BioGRID) [PMID 29491746]; STT3A (IntAct/BioGRID) [PMID 32707033]; STUB1 (BioGRID) [PMID 21911421]; SUB1 (IntAct/BioGRID) [PMID 32707033]; SUGT1 (HPRD) [PMID 14676191]; SUMO2 (IntAct/BioGRID) [PMID 32707033]; TAB1 (BioGRID) [PMID 29491746]; TARS1 (IntAct/BioGRID) [PMID 32707033]; TBCB (IntAct/BioGRID) [PMID 32707033]; TECR (IntAct/BioGRID) [PMID 32707033]; TIAM1 (BioGRID) [PMID 10212259]; TIMM50 (IntAct/BioGRID) [PMID 31980649]; TKT (IntAct/BioGRID) [PMID 32707033]; TLR4 (BioGRID) [PMID 21911421]; TLR9 (BioGRID) [PMID 21911421]; TMEM160 (BioGRID) [PMID 33961781].
PRKCZ interacts with TPR (BioGRID) [PMID 29491746]; TRAF6 (BioGRID/HPRD) [PMID 10747026]; TRAP1 (IntAct/BioGRID) [PMID 32707033]; TRIM21 (BioGRID) [PMID 29491746]; TRIM26 (IntAct/BioGRID) [PMID 31980649]; TRIM28 (IntAct/BioGRID) [PMID 31980649]; TRIM41 (IntAct/BioGRID) [PMID 17893151, 28514442, 33961781]; TSC1 (HPRD) [PMID 14676191]; TUBA1C (BioGRID) [PMID 29491746]; TUBA4A (BioGRID) [PMID 29491746]; TUBB (IntAct/BioGRID) [PMID 31980649]; TUBB3 (BioGRID) [PMID 29491746]; TUBB4A (BioGRID) [PMID 29491746]; TUBB4B (IntAct/BioGRID) [PMID 31980649]; TUBB6 (IntAct/BioGRID) [PMID 29491746, 31980649]; TUFM (IntAct/BioGRID) [PMID 32707033]; TXNDC5 (IntAct/BioGRID) [PMID 32707033]; UBA1 (IntAct/BioGRID) [PMID 32707033]; UBA2 (IntAct/BioGRID) [PMID 32707033]; UBE2O (IntAct/BioGRID) [PMID 31980649]; UCHL1 (IntAct/BioGRID) [PMID 32707033]; UQCRC1 (IntAct/BioGRID) [PMID 32707033]; UQCRC2 (IntAct/BioGRID) [PMID 32707033]; USP20 (BioGRID) [PMID 32354117]; UTP14A (IntAct/BioGRID) [PMID 21900206].
PRKCZ interacts with VCP (BioGRID) [PMID 29491746]; VDAC1 (IntAct/BioGRID) [PMID 32707033]; VDAC2 (IntAct/BioGRID) [PMID 32707033]; VHL (IntAct/BioGRID) [PMID 10491320, 17101696, 17350623]; WDR26 (IntAct/BioGRID) [PMID 29491746, 31980649]; WWC1 (IntAct/BioGRID/HPRD) [PMID 15081397, 28514442, 31980649, 33961781]; XPO1 (IntAct/BioGRID) [PMID 32707033]; YAF2 (HPRD) [PMID 11260256, 17057644]; YWHAB (IntAct/BioGRID/HPRD) [PMID 10620507, 21900206]; YWHAG (BioGRID) [PMID 10620507]; YWHAH (BioGRID) [PMID 10620507]; YWHAQ (BioGRID) [PMID 10620507]; YWHAZ (BioGRID) [PMID 10620507, 12893243, 29491746]; ZNF71 (IntAct/BioGRID) [PMID 21900206].
PRKCZ is in a complex with DDR1 (CORUM) [PMID 18190796]; MSH2 (CORUM) [PMID 15808853]; MSH6 (CORUM) [PMID 15808853]; NHERF1 (CORUM) [PMID 24196963]; PARD3 (IntAct) [PMID 14681455, 18005931]; PARD6A (IntAct) [PMID 14681455, 18005931]; PARD6B (IntAct) [PMID 14681455, 18005931]; PARD6G (IntAct) [PMID 14681455, 18005931]; SQSTM1 (CORUM) [PMID 15870274]; TRAF6 (CORUM) [PMID 15870274]; VAMP2 (CORUM) [PMID 17313651]; WDFY2 (CORUM) [PMID 17313651]; WWC1 (CORUM) [PMID 18190796].